# Septic arthritis

Organism: Homo sapiens
Source: Human Phenotype Ontology gene annotations

Genes with this phenotype in their diseases (9):
- BTK (Bruton tyrosine kinase): Bruton-type agammaglobulinemia (OMIM:300755); isolated growth hormone deficiency type III (OMIM:307200)
- C2orf69 (chromosome 2 open reading frame 69): combined oxidative phosphorylation deficiency 53 (OMIM:619423, 2/9)
- CFI (complement factor I): complement factor I deficiency (OMIM:610984, 1/3)
- IRAK4 (interleukin 1 receptor associated kinase 4): immunodeficiency 67 (OMIM:607676, 1/1)
- MTHFD1 (methylenetetrahydrofolate dehydrogenase, cyclohydrolase and formyltetrahydrofolate synthetase 1): combined immunodeficiency and megaloblastic anemia with or without hyperhomocysteinemia (OMIM:617780)
- MYD88 (MYD88 innate immune signal transduction adaptor): pyogenic bacterial infections due to MyD88 deficiency (OMIM:612260, 1/9)
- NGF (nerve growth factor): hereditary sensory and autonomic neuropathy type 5 (OMIM:608654, 1/3)
- NTRK1 (neurotrophic receptor tyrosine kinase 1): Hereditary sensory and autonomic neuropathy type 4 (ORPHA:642, occasional)
- RFX5 (regulatory factor X5): MHC class II deficiency 3 (OMIM:620816, 1/3)

Identifier: HP:0003095
Parent terms: is a Arthritis
